# Genes that were expressed and up regulated

Organism: Homo sapiens
Source: Enrichr library Enrichr Users Contributed Lists 2020
Set type: gene lists contributed by users
Resource: https://maayanlab.cloud/Enrichr

Genes (786):
TEP1, PHGDH, COL13A1, IFT22, PTPRG, CFLAR, SLC12A7, SH3TC1, PER2, NF2, AGPAT4, MEIS3P2, SETD5, GLRX, RMND5B, PTPN2, SNX21, LTBP2, SPARC, SKA2, APOBEC3B, APOBEC3G, SPECC1, IP6K2, NFYC,
SMYD2, METTL17, CDC42EP4, HENMT1, PLEKHA4, NHSL3, METTL4, LRP10, E2F2, SESN3, MAP3K6, SLC6A8, SOX9, RHBDF1, COPS6, SEH1L, ASPHD2, TMEM44, ACTR10, NT5C, SMAD1, LRRC20, LAMB1, LIMD2, DNASE1,
ARPC1B, ZNF608, MMD, VEZF1, TET1, ATP9A, ABCC3, TGM2, MRC2, SRSF8, AKAP12, DUSP5, CLIC4, MGLL, SVIL, DLST, FUS, MYBL2, AIG1, RAB11FIP4, TSC22D3, ZBTB20, DNAJB5, BICC1, SLC44A2,
BAIAP2L1, FKBP3, GIGYF1, NHSL1, GSPT2, RRM2, TIMP1, IFITM3, MAST4, GPRIN1, ZBTB1, RIN1, ITPK1, TWF2, PCNX1, PPP3CB, RNMT, PIK3CD, FAM185A, KRT8, ESCO2, NFIB, MYL12B, RBM38, ADGRG6,
KRT18, MZT2A, SGMS1, DOCK4, CXADR, LANCL2, AHNAK2, TGFB1I1, EMP1, TSPAN17, DCBLD1, ERBB2, CHD3, DNAJC9, FSTL1, PNPLA8, PCK2, SLC12A4, CTNNBIP1, IL1RAP, RANBP17, NPC2, HDAC7, MYO1C, DNM1,
ACVR2B, ZNF655, SEMA3A, EMSY, UBE2D1, NIN, OGFRL1, SYPL1, HHIP, SRRD, SMARCA1, PTGFRN, BOK, MAPK8IP1, INPP5K, ALCAM, NME6, IER5, MB21D2, THOC6, DDB2, GJA1, TXNIP, ST3GAL1, ERRFI1,
PAK1, WDR5B, DNAAF2, FGFRL1, ELK3, PLXND1, GPC1, XPC, SPATA6, STAG1, AP4M1, PDLIM4, COL6A2, SHROOM1, FAAP100, NEURL1B, BLOC1S2, ITPR3, FBXO5, TSPAN9, FSCN1, TNS2, C1RL, SPEG, ARHGEF40,
MPG, AHDC1, DOK1, NECTIN1, ERMP1, MYL6, NID1, VGLL4, PHF10, TP53INP1, ITGB5, DLG5, LIN52, CD63, GSTZ1, PMPCB, DOK4, CDKN3, PLXNB2, MFAP2, CENPO, CACNB3, AK4, KIAA1217, THAP12,
MGAT5, ARHGAP5, UBASH3B, NFKBIZ, CEP85L, GPR173, RTKN, APLP2, ADCK5, TRIB2, NUDT15, RCN1, MECP2, SLC30A1, CYFIP2, ABCD4, FRMD8P1, SGMS2, RPS6KC1, RPS6KA1, F2RL1, PPCS, COL6A3, ENC1, CLSTN3,
TNRC18, HSPG2, PPARA, MCAM, HMGA2, PHLDB2, TGFB1, ZCCHC24, ADGRB2, HEXIM1, DGCR8, ACADVL, RHNO1, PMEPA1, DUSP1, PSEN1, AUTS2, MDM2, TLN2, ADD3, SREBF1, KIAA1671, DNA2, LDLRAP1, CRTC1,
SATB1, TSR2, MBD4, NAGK, TIAM2, DPYSL4, SLC35F2, SHROOM3, KLF5, SGPL1, COL11A1, CD9, PRELID3B, BAZ2B, DAB2IP, ZNF275, SMG6, ZNF3, CEP170B, MT2A, DMAP1, CCNJL, KLHL2, RIPK1, GAS6,
TSPYL1, ECI1, INTS9, LOX, UNC5B, KRT80, TOR4A, MROH1, ATP13A2, SHARPIN, MYL12A, CREB5, PRR11, FBXW7, TSPAN31, MYRF, GNAI2, APOBEC3F, EPHB2, CMTM7, TWSG1, CTNNB1, VLDLR, CCDC142, TUBA1C,
FAM111A, FIS1, L1CAM, PALLD, KMT2E, ZNF518B, FAT1, SPECC1L, FERMT2, SPSB1, BRIP1, MIS18BP1, ASF1B, CELSR3, DBN1, RRM2B, IL17RD, NAIF1, TGFBR2, TXNRD2, PCNX4, GRK6, IFFO2, EGR1, SFXN1,
CDC42EP1, DDAH2, WDR6, TCF19, CDC42BPB, ERCC6, SLC37A3, KITLG, AP5M1, WSB1, TPD52, USP53, USP35, TIGAR, RECQL4, AGRN, LRP1, SCARA3, BCAN, PGPEP1, RNF144A, ZSWIM8, NCK2, PCBP4, TYMS,
PEG3, PLCD3, NAV3, IL7R, JUN, UBXN2B, MAPK1IP1L, ZNF629, DAB2, KLHDC2, ASS1, FBXO9, LRRC14, DCTN6, CUX1, EPHA2, UBE2E3, KHDRBS3, NISCH, RIMS3, PCNA, CYB561D1, ARF5, VASN, SLF2,
LARGE1, HDAC11, TAF10, CSRP1, FRMD8, SMIM14, PLEKHG2, VGF, NAA60, SH3BGRL3, S100A16, NCOA5, OPHN1, DNAL1, NTPCR, COL5A1, ZNF618, PPM1A, RARG, YPEL2, UBTD2, SIK3, DNAH11, ATP6V1D, FLCN,
SLC29A4, ZFP36L1, DLGAP4, COL4A2, PLCE1, CRTAP, ZSCAN25, ARHGEF17, LPIN2, TNIK, QKI, FAM168A, LAMB2, NUAK1, RDH10, SERPINE1, CASP7, OBSL1, PSAP, CEP76, TLE1, SYNPO, MRPS16, R3HCC1L, PLPP2,
RTKN2, IGF2, DCHS1, CTDSP2, ZNF704, NATD1, TSPYL6, KAT6B, ZKSCAN1, ARRDC4, LTBP4, PLCG2, TRRAP, CALCOCO1, CDK14, LRP5, GSN, MEPCE, ARFRP1, SERPINE2, GPC6, SOX4, ORAI2, PLK3, GPD2,
RAB11B, TTC28, SPC24, FANCL, POLE2, KIF13B, IDS, ARAP1, CLSPN, UBXN2A, SPRED2, NNMT, SMTN, TSPAN13, WTIP, GNB2, SAR1A, FAM120B, CLTB, AASS, PTPN21, ZFYVE1, ARHGAP29, MEX3B, TMEM200A,
POMT2, ARL4C, LUC7L, SH3PXD2A, SERTAD4, FBLIM1, NSD1, SLC12A9, FAM171A1, AMOT, PLEC, TMED9, LY6E, MFGE8, HCFC1R1, FBXL14, NLGN2, MICALL2, TLR4, SH3PXD2B, LEPROTL1, IGFBP5, ZWINT, IER2, ZFYVE26,
SLC12A2, DNAJB2, ORC5, IFITM2, DCAF5, WWC1, AREL1, OSBPL10, DNMBP, PRKRIP1, BEND7, ITM2B, PHACTR2, JMJD1C, CD151, ZNF445, ADGRA2, ZYX, ARPIN, INHBE, TRNP1, ZNF189, CTDSP1, C2CD3, CHST3,
HBP1, TIMM8B, ARHGEF3, SGSM2, TNC, GPAA1, LAMB3, PDGFC, INPP4B, EED, ARAP2, LRRK1, DLGAP5, SOS2, ADM2, NDC80, LRR1, RPPH1, PLXNB1, EXOC7, PTPN14, MCC, TFAM, FRMD5, EXTL3,
SLC27A1, ITGA3, TRIM2, NRBF2, MEIS3P1, TNFRSF11B, EMC10, ABCB9, DNMT3A, ITGA7, TTYH3, LRIG1, ANAPC16, ANXA5, APBB2, SYNE3, CRELD1, NME4, CHMP1B, RN7SK, HOXB3, BRPF3, TINF2, GMPR2, PPP1R16A,
STAT6, BCL2L1, TRPS1, TP53INP2, FITM2, CENPI, NUMB, CEP192, SLFN12, ETV4, TNFRSF12A, GMPPB, CARD10, RAB31, AMOTL1, XRRA1, ALPK1, COL8A1, CLIP3, MARCKSL1, CPSF4, VMP1, CCDC186, PHLDB1, CANT1,
RPS27L, USP22, CBX7, JKAMP, MAP3K9, SAV1, NES, PJA1, PPM1D, TRIB1, MAGED2, CRMP1, CEP295, FHL2, OGG1, SPACDR, KIAA0513, CREBBP, ARID4A, ZNF703, SLC14A1, NCOA2, EDIL3, PDE7A, BCAP29,
TUBB6, CADM1, SDC4, TRO, SRC, ADORA2B, APOBEC3H, ETNK2, MLH3, MAN1A1, FBXL13, FBXO34, DOCK6, ZNF346, CNIH3, MEIS3, SESN2, LGALS1, N4BP2, COL6A1, MYLK, MAPK8, CMTM3, FAM149B1, SARAF,
MGAT1, FHL1, FOXN3, SMCHD1, FST, PNMA1, SH2B3, UBXN11, USP11, RUFY2, PPP4R1, EFHD2, NDN, RMI2, AGAP1, SPATA20, PPM1M, ZNF395, TMED8, DDR1, ZNHIT1, ABLIM1, COL12A1, MZT2B, TRIOBP,
LGALS8, ZKSCAN5, NCKAP5L, LUZP1, SLC22A23, LAMA5, GDF11, NLK, INHBA, THUMPD3-AS1, CALM3, EXPH5, ARID5B, MIMS1, POLR2D, DYNLL2, SMURF1, SRSF5, ARSJ, MDK, ADAMTS12, APOBEC3D, PROX1, ARPC1A, PKIG,
HEBP2, MAGED1, CAMK2D, RIMKLB, PTPRM, TPST2, TAB2, CTSB, GPX1, LOXL1, PDLIM7, EPN2, GALNT7, CCDC71, CCNE1, ASAP3, ETV6, FLNC, DLG4, APBA2, NAB2, SRPK2, RBP1, TIFA, FRMD6,
GLI3, AP1S1, PPM1H, PCLO, PMP22, CLU, ADGRL1, WIPF1, CARHSP1, AK4P3, SIPA1L1, ZNF827, BICD1, TSKU, PPDPF, SAMD4A, VTI1B, ITM2C, PTPRU, HMGN2, EIF4EBP2, PHPT1, NF1, PNKP, NAPG,
FGF2, GSDMD, CBX5, TMSB4X, PXDN, SLFN12L, PLPP3, S100A10, GFPT2, PPFIBP1, MT1X, SUSD6, MAGI1, TTPAL, GAB1, PLEKHH2, BNC2, SYNE2, MIR4435-2HG, GID8, KLHL28, PARD6G, CNN2, SETBP1, NCOR2,
WBP1L, EPC2, FDXR, CUEDC1, PSMG2, RBM5, ACVR2A, IL17RC, HMBOX1, TADA3, FN1
